GO term: positive regulation of transcription by RNA polymerase I
Species: Drosophila melanogaster
Database: Gene Ontology annotations
Description: Any process that activates or increases the frequency, rate or extent of transcription mediated by RNA polymerase I.
Identifier: GO:0045943
Synonyms: positive regulation of transcription from Pol I promoter; positive regulation of transcription from RNA polymerase I promoter; up regulation of transcription from RNA polymerase I promoter; up-regulation of transcription from RNA polymerase I promoter; upregulation of transcription from RNA polymerase I promoter
Parent terms: is a regulation of transcription by RNA polymerase I; is a positive regulation of DNA-templated transcription
Regulates: positively regulates transcription by RNA polymerase I
Child terms with annotated genes: positive regulation of transcription of nucleolar large rRNA by RNA polymerase I (4)
Aspect: biological process
Evidence codes: IBA biological aspect of ancestor; IDA direct assay; IEA electronic annotation; ISS sequence or structural similarity

Genes annotated directly (5):
- l(2)k09022 (lethal (2) k09022): involved in, IBA
- Myc (Myc): involved in, IDA PMID:19165923
- CG3071 (uncharacterized protein): involved in, ISS; IBA
- ath (athos): involved in, IBA
- l(2)05287 (lethal (2) 05287): involved in, IEA; IBA

Further genes annotated to more specific terms (4):
rept, Rpt4, nclb, Mybbp1A
